Organism: Homo sapiens
Source: Harmonizome dataset NURSA Protein Complexes
Set type: protein complex
Association: protein-protein complex associations by identification of protein in complex recovered using IP-MS
Measurement: protein complex by immuno-precipitation followed by mass spectrometry

Genes (96):
ACAT1 ACTG1 B3GLCT BAG6 BAZ1A C4B CAPRIN1 CASKIN1 CCDC42 CUEDC2 CUL5 CYP11B2 DCD DDHD1 DDIT4L DHX9 DNAI3 DNM2 DSP EEF1A2 ELOC EPRS1 EXTL3 FAM218A FKBP15
FLNA FOXJ3 FOXR2 GOLGA8G GRID2 HMBOX1 HNRNPR HNRNPU HSPA1B HSPA1L HSPA2 HSPA5 HSPA6 HSPA8 HSPB1 HTR2B IARS1 INTS15 IPO11 ITGA9 KARS1 KLHL7 KPNB1 LIMK2 LMNA
MCM3AP MYH9 NCOA5 NEK9 NIPBL NUCLEOLIN NUMA1 NUP153 ODF2 OR2T8 OSBPL11 P2RY8 PCBP3 PHGDH PLEKHM1 PSMC3IP PTPN23 RIF1 RPL8 RPN1 RPS14 RUVBL1 RUVBL2 SDHB SERPINC1
SMDT1 SPACA7 SPTBN1 SYTL2 TCF12 TCOF1 TFE3 TICRR TOP2A TROAP TUBA1C TUBA3E TUBB TUBB2A TUBB4B TUBB6 TXN UBA52 UBQLN1 VIM XRCC6

Gene set: SC-797 (GADD45A)
